Organism: Mus musculus
Source: PTMsigDB
Category: kinase substrate sites curated by PhosphoSitePlus

Substrates and sites (2):
- Mapk7 (mitogen-activated protein kinase 7): S760; T723; S764; S766
- Nfatc4 (nuclear factor of activated T cells, cytoplasmic, calcineurin dependent 4): S170; S168

Kinase: ERK5/Mapk7
